Disease: Parkinsonian Disorders
Species: Homo sapiens
Database: Comparative Toxicogenomics Database
Identifier: MESH:D020734

Marker or mechanism genes (26):
- ALDH1A1 (aldehyde dehydrogenase 1 family member A1): PMID 25045800
- ALDH1A2 (aldehyde dehydrogenase 1 family member A2): PMID 25045800
- ATP13A2 (ATPase cation transporting 13A2): PMID 23046578
- ATP1A3 (ATPase Na+/K+ transporting subunit alpha 3): PMID 15260953
- DCTN1 (dynactin subunit 1): PMID 19136952
- DJ-1BETA: PMID 20423725
- DOP1R2: PMID 25158689
- DRD2 (dopamine receptor D2): PMID 12476322, 15469457, 9171869
- GAPDH (glyceraldehyde-3-phosphate dehydrogenase): PMID 29886133
- GBA1 (glucosylceramidase beta 1): PMID 25881142
- GIT2 (GIT ArfGAP 2): PMID 22483307
- HTRA2 (HtrA serine peptidase 2): PMID 26558463
- LRRK2 (leucine rich repeat kinase 2): PMID 23046578, 25017139, 26558463
- MAPT (microtubule associated protein tau): PMID 10802785, 19458322
- PARK7 (Parkinsonism associated deglycase): PMID 23046578, 26558463
- PARP1 (poly(ADP-ribose) polymerase 1): PMID 17640816
- PDYN (prodynorphin): PMID 9930741
- PINK1 (PTEN induced kinase 1): PMID 11254447, 15349871, 23046578, 24441527, 24792327
- PNOC (prepronociceptin): PMID 26687234
- POLG (DNA polymerase gamma, catalytic subunit): PMID 17923349
- PRKN (parkin RBR E3 ubiquitin protein ligase): PMID 10072423, 10894217, 11254447, 12764051, 16914382
- PRKRA (protein activator of interferon induced protein kinase EIF2AK2): PMID 18243799
- PRL (prolactin): PMID 240179
- SLC30A10 (solute carrier family 30 member 10): PMID 26220508
- SNCA (synuclein alpha): PMID 20464527, 22319455, 23046578, 23295396, 26075822
- TH (tyrosine hydroxylase): PMID 11246459, 8817341

Therapeutic target genes (9):
- SLC18A2 (solute carrier family 18 member A2): PMID 16269145
- DDC (dopa decarboxylase): PMID 16269145
- PRKN (parkin RBR E3 ubiquitin protein ligase): PMID 10072423, 10894217, 11254447, 12764051, 16914382
- DRD2 (dopamine receptor D2): PMID 12476322, 15469457, 9171869
- PRKCD (protein kinase C delta): PMID 15681813
- HOTAIR (HOX transcript antisense RNA): PMID 32968928
- GSR (glutathione-disulfide reductase): PMID 22721943
- GDNF (glial cell derived neurotrophic factor): PMID 12213621, 9266731
- NGF (nerve growth factor): PMID 19694610
